# 3',5'-cGMP-stimulated cyclic-nucleotide phosphodiesterase activity

Organism: Xenopus tropicalis
Source: Gene Ontology annotations
Aspect: molecular function
Evidence codes: IBA biological aspect of ancestor

Catalysis of the reaction: nucleoside 3',5'-cyclic phosphate + H2O = nucleoside 5'-phosphate; catalytic activity is increased in the presence of cGMP.

Genes annotated directly (2):
- pde10a (phosphodiesterase 10A): enables, IBA
- pde2a (phosphodiesterase 2A): enables, IBA

Identifier: GO:0004118
Parent terms: is a 3',5'-cyclic-nucleotide phosphodiesterase activity
